Organism: Arabidopsis thaliana
Source: Gene Ontology annotations
Aspect: biological process
Evidence codes: IBA biological aspect of ancestor; IDA direct assay; IEA electronic annotation

Genes annotated directly (2):
- ATKDSA2 (Aldolase superfamily protein): involved in, IDA PMID:18503041; IBA; IEA
- AtkdsA1 (Aldolase-type TIM barrel family protein): involved in, IDA PMID:18503041; IBA; IEA

Further genes annotated to more specific terms (49):
- AT1G56190 (Phosphoglycerate kinase family protein)
- AT4G33670 (NAD(P)-linked oxidoreductase superfamily protein)
- AT5G42740 (Sugar isomerase (SIS) family protein)
- AT5G64380 (Inositol monophosphatase family protein)
- CYT1 (Glucose-1-phosphate adenylyltransferase family protein)
- DIN9 (Mannose-6-phosphate isomerase, type I)
- FBA1 (fructose-bisphosphate aldolase 1)
- FBA2 (fructose-bisphosphate aldolase 2)
- FBA4 (Aldolase superfamily protein)
- FBA5 (Aldolase superfamily protein)
- FBA6 (Aldolase superfamily protein)
- FBA7 (Aldolase superfamily protein)
- FBA8 (Aldolase superfamily protein)
- FBP (Inositol monophosphatase family protein)
- GAPC1 (glyceraldehyde-3-phosphate dehydrogenase C subunit 1)
- GAPC2 (glyceraldehyde-3-phosphate dehydrogenase C2)
- GER1
- GLDH (L-galactono-1,4-lactone dehydrogenase)
- GME (GDP-D-mannose 3',5'-epimerase)
- GulLO1 (D-arabinono-1,4-lactone oxidase family protein)
- GulLO2 (D-arabinono-1,4-lactone oxidase family protein)
- GulLO3 (D-arabinono-1,4-lactone oxidase family protein)
- GulLO4 (D-arabinono-1,4-lactone oxidase family protein)
- GulLO5 (D-arabinono-1,4-lactone oxidase family protein)
- GulLO6 (D-arabinono-1,4-lactone oxidase family protein)
- GulLO7 (FAD-dependent oxidoreductase family protein)
- HCEF1 (high cyclic electron flow 1)
- MIOX4 (myo-inositol oxygenase 4)
- MUR3 (Exostosin family protein)
- MUR4 (NAD(P)-binding Rossmann-fold superfamily protein)
- PCK1 (phosphoenolpyruvate carboxykinase 1)
- PCK2 (phosphoenolpyruvate carboxykinase 2)
- PDE345 (Aldolase superfamily protein)
- PGI1 (phosphoglucose isomerase 1)
- PGK (phosphoglycerate kinase)
- PGK1 (phosphoglycerate kinase 1)
- PMM (phosphomannomutase)
- PPC1 (phosphoenolpyruvate carboxylase 1)
- PPC2 (phosphoenolpyruvate carboxylase 2)
- PPC3 (phosphoenolpyruvate carboxylase 3)
- PPC4 (phosphoenolpyruvate carboxylase 4)
- RGP2 (reversibly glycosylated polypeptide 2)
- SBPASE (sedoheptulose-bisphosphatase)
- TIM (triosephosphate isomerase)
- TPI (triosephosphate isomerase)
- UGE1 (UDP-D-glucose/UDP-D-galactose 4-epimerase 1)
- VTC2 (GDP-L-galactose phosphorylase 1)
- VTC4 (Inositol monophosphatase family protein)
- VTC5 (GDP-L-galactose phosphorylase VITAMIN C DEFECTIVE 5 (VTC5))

GO term: monosaccharide biosynthetic process
The chemical reactions and pathways resulting in the formation of monosaccharides, polyhydric alcohols containing either an aldehyde or a keto group and between three to ten or more carbon atoms.
Identifier: GO:0046364
Synonyms: monosaccharide anabolism; monosaccharide biosynthesis; monosaccharide formation; monosaccharide synthesis
Parent terms: is a monosaccharide metabolic process; is a carbohydrate biosynthetic process; is a small molecule biosynthetic process
Child terms with annotated genes: hexose biosynthetic process (30); pentose biosynthetic process (2); L-ascorbic acid biosynthetic process (17)
